Organism: Escherichia coli K-12
Source: Gene Ontology annotations
Aspect: molecular function
Evidence codes: IBA biological aspect of ancestor; IDA direct assay; IEA electronic annotation; IMP mutant phenotype

Genes annotated directly (7):
- lpxM (Lipid A biosynthesis myristoyltransferase): enables, IDA PMID:9099672; IEA
- wcaF (colanic acid biosynthesis acetyltransferase WcaF): enables, IBA; IEA
- maa (maltose O-acetyltransferase): enables, IBA
- yieL (putative hydrolase YieL): enables, IBA
- pldB (lysophospholipase L2): enables, IMP PMID:1649829; IDA PMID:3908447
- tmcA (tRNA(Met) cytidine acetyltransferase): enables, IDA PMID:34903851; IEA
- lsrF (3-hydroxy-2,4-pentadione 5-phosphate thiolase): enables, IDA PMID:25225400; IEA; IBA

Genes annotated directly: enables, IEA (39):
argA, atoB, citC, cysE, dapD, elaA, fabB, fabF, fadA, fadI, lnt, lpxA, lpxD, opgC, paaJ, panZ, patZ, pflB, phnO, plsB, plsX, rffC, rimI, rimJ, rimL,
speG, tdcE, tsaD, wcaB, wecH, yafP, ycfT, yedL, yiaC, yjaB, yjdJ, yjgM, ypeA, yqeF

Genes annotated directly: enables, IEA; IBA (5):
mnaT, MadA, yhbS, yhhY, yjhQ

Further genes annotated to more specific terms (27):
- aas (fused 2-acylglycerophospho-ethanolamine acyltransferase/acyl-acyl carrier protein synthetase)
- aceF (pyruvate dehydrogenase E2 subunit)
- astA (arginine N-succinyltransferase)
- bioF (8-amino-7-oxononanoate synthase)
- cheY (chemotaxis protein CheY)
- cobB (CobB-S;protein-lysine deacetylase/desuccinylase/lipoamidase)
- eutD (phosphate acetyltransferase EutD)
- fabD
- fabH (3-oxoacyl-)
- glmU (fused N-acetylglucosamine-1-phosphate uridyltransferase and glucosamine-1-phosphate acetyltransferase)
- grcA (stress-induced alternate pyruvate formate-lyase subunit)
- kbl (2-amino-3-ketobutyrate CoA ligase)
- lacA (galactoside O-acetyltransferase)
- leuA (2-isopropylmalate synthase)
- lipB (lipoyl(octanoyl) transferase)
- lplA (lipoate--protein ligase A)
- lpxL (lauroyl acyltransferase)
- lpxP (palmitoleoyl acyltransferase)
- metA (homoserine O-succinyltransferase)
- nhoA (arylamine N-acetyltransferase)
- pagP (Lipid A palmitoyltransferase)
- plsC (1-acylglycerol-3-phosphate O-acyltransferase PlsC)
- plsY (putative glycerol-3-phosphate acyltransferase)
- pta (phosphate acetyltransferase)
- sucB (2-oxoglutarate dehydrogenase E2 subunit)
- ydcK (putative acyltransferase YdcK)
- yihG (1-acylglycerol-3-phosphate O-acyltransferase YihG)

GO term: acyltransferase activity, transferring groups other than amino-acyl groups
Catalysis of the transfer of an acyl group, other than amino-acyl, from one compound (donor) to another (acceptor).
Identifier: GO:0016747
Synonyms: transferase activity, transferring acyl groups other than amino-acyl groups
Parent terms: is a acyltransferase activity
Child terms with annotated genes: acetyl-CoA C-acyltransferase activity (6); 3-oxoacyl-[acyl-carrier-protein] synthase activity (3); glycerol-3-phosphate O-acyltransferase activity (2); 8-amino-7-oxononanoate synthase activity (1); acyl-[acyl-carrier-protein]-phospholipid O-acyltransferase activity (1); acyl-[acyl-carrier-protein]-UDP-N-acetylglucosamine O-acyltransferase activity (1); Kdo2-lipid IVA acyltransferase activity (1); palmitoleoyl [acyl-carrier-protein]-dependent acyltransferase activity (1); acetyltransferase activity (38); palmitoyltransferase activity (1); acylglycerol O-acyltransferase activity (2); serine O-acyltransferase activity (2); malonyltransferase activity (1); succinyltransferase activity (5); lipoyltransferase activity (1); myristoyltransferase activity (1); beta-ketoacyl-acyl-carrier-protein synthase III activity (1); lipoyl(octanoyl) transferase activity (1); acyl-phosphate glycerol-3-phosphate acyltransferase activity (1); phosphate:acyl-[acyl carrier protein] acyltransferase activity (1); 2-ketobutyrate formate-lyase activity (1); tRNA N(6)-L-threonylcarbamoyladenine synthase activity (1); lysophospholipid acyltransferase activity (2); UDP-3-O-[(3R)-3-hydroxyacyl]-glucosamine N-acyltransferase activity (1); peptide 2-hydroxyisobutyryltransferase activity (1); peptide lactyltransferase (CoA-dependent) activity (1); protein N-acyltransferase activity (7); NAD-dependent protein lysine deacylase activity (1)
